Organism: Caenorhabditis elegans
Source: Alliance of Genome Resources disease annotations
Evidence codes: IEA electronic annotation

Associated genes (17):
- ced-5 (Dedicator of cytokinesis protein 1): implicated via orthology, IEA based on Dock1 (Mmu)
- ceh-28 (Homeobox protein ceh-28): implicated via orthology, IEA based on NKX2-5 (Hsa), Nkx2-5 (Mmu)
- egl-17 (uncharacterized protein): implicated via orthology, IEA based on Fgf8 (Mmu)
- elt-1 (GATA-type domain-containing protein;Transcription factor elt-1): implicated via orthology, IEA based on GATA4 (Hsa), GATA6 (Hsa)
- elt-2 (Transcription factor elt-2): implicated via orthology, IEA based on GATA5 (Hsa)
- elt-4 (putative transcription factor elt-4): implicated via orthology, IEA based on GATA5 (Hsa)
- hira-1 (Protein HIRA;Protein HIRA-like C-terminal domain-containing protein): marker via orthology, IEA based on HIRA (Hsa)
- K07E3.4 (formate--tetrahydrofolate ligase): implicated via orthology, IEA based on MTHFD1 (Hsa)
- mab-9 (T-box protein 12): marker via orthology, IEA based on TBX20 (Hsa)
- mks-1 (MecKel-Gruber Syndrome (MKS) homolog): implicated via orthology, IEA based on Mks1 (Mmu)
- mls-1 (T-box transcription factor mls-1): implicated via orthology, IEA based on TBX1 (Hsa)
- mlt-4 (ANK_REP_REGION domain-containing protein): implicated via orthology, IEA based on Invs (Mmu)
- mthf-1 (putative methylenetetrahydrofolate reductase (NADPH)): implicated via orthology, IEA based on MTHFR (Hsa)
- ptp-2 (Tyrosine-protein phosphatase non-receptor type ptp-2): implicated via orthology, IEA based on PTPN11 (Hsa)
- ver-1 (Protein ver-1): implicated via orthology, IEA based on FLT4 (Hsa)
- ver-3 (Tyrosine-protein kinase receptor ver-3): implicated via orthology, IEA based on FLT4 (Hsa)
- ver-4 (Tyrosine-protein kinase receptor ver-4): implicated via orthology, IEA based on FLT4 (Hsa)

Disease: tetralogy of Fallot
A combination of congenital heart defects consisting of four key features including VENTRICULAR SEPTAL DEFECTS; PULMONARY STENOSIS; RIGHT VENTRICULAR HYPERTROPHY; and a dextro-positioned AORTA. In this condition, blood from both ventricles (oxygen-rich and oxygen-poor) is pumped into the body often causing CYANOSIS.
Identifier: DOID:6419
Synonyms: Fallot's tetralogy; Fallot tetralogy; TOF; Ventricular septal defect with pulmonary stenosis or atresia, dextraposition of aorta, and hypertrophy of right ventricle
Parent terms: is a ventricular septal defect; is a pulmonary valve stenosis; is a Right Ventricular Hypertrophy; is a Overriding Aorta
